microRNA set: Dmc1
Species: Mus musculus
Database: miEAA, TransmiR Transcription factors precursor

microRNAs (361):
mmu-mir-6958 mmu-mir-7227 mmu-mir-544 mmu-mir-1928 mmu-mir-6367 mmu-mir-6918 mmu-mir-376c mmu-mir-2136 mmu-mir-5114 mmu-mir-7021 mmu-mir-6399 mmu-mir-6400 mmu-mir-7035 mmu-mir-21a mmu-mir-6938 mmu-mir-1950 mmu-mir-3069 mmu-mir-1938 mmu-mir-1912 mmu-mir-6994 mmu-mir-6537 mmu-mir-7032 mmu-mir-98 mmu-mir-6967-2 mmu-mir-429
mmu-mir-12190 mmu-mir-1901 mmu-mir-6340 mmu-mir-3474 mmu-mir-763 mmu-mir-125b-2 mmu-mir-692-3 mmu-mir-219a-2 mmu-mir-7014 mmu-mir-664 mmu-mir-6386 mmu-mir-7660 mmu-mir-6965 mmu-mir-106b mmu-mir-5123 mmu-mir-6960 mmu-mir-6387 mmu-mir-20a mmu-mir-6897 mmu-mir-7081 mmu-mir-6959 mmu-mir-6901 mmu-mir-681 mmu-mir-1948 mmu-mir-3104
mmu-mir-142b mmu-mir-19a mmu-mir-5619 mmu-mir-7650 mmu-let-7i mmu-mir-361 mmu-mir-6345 mmu-mir-3471-1 mmu-mir-7052 mmu-mir-25 mmu-mir-181b-2 mmu-mir-7091 mmu-mir-3063 mmu-mir-6937 mmu-mir-761 mmu-mir-322 mmu-mir-1931 mmu-mir-6921 mmu-mir-5129 mmu-mir-674 mmu-mir-7062 mmu-mir-3077 mmu-mir-7008 mmu-mir-3103 mmu-mir-7670
mmu-mir-7677 mmu-mir-7658 mmu-mir-1843b mmu-mir-5617 mmu-mir-6898 mmu-mir-208b mmu-mir-1951 mmu-mir-5135 mmu-mir-1264 mmu-mir-8109 mmu-mir-6337 mmu-mir-188 mmu-mir-7089 mmu-mir-1298 mmu-mir-704 mmu-mir-7656 mmu-mir-29b-1 mmu-mir-6395 mmu-mir-3092 mmu-mir-5710 mmu-mir-8090 mmu-mir-7093 mmu-mir-200a mmu-mir-320 mmu-mir-7056
mmu-mir-7002 mmu-mir-1958 mmu-mir-6986 mmu-mir-690 mmu-mir-12180 mmu-mir-92a-1 mmu-mir-3112 mmu-mir-1843a mmu-mir-1893 mmu-mir-6992 mmu-mir-345 mmu-mir-6997 mmu-mir-7079 mmu-mir-6948 mmu-mir-6371 mmu-mir-3094 mmu-mir-5618 mmu-mir-5104b mmu-mir-6236 mmu-mir-1954 mmu-mir-7071 mmu-mir-3060 mmu-let-7k mmu-mir-28a mmu-mir-1964
mmu-mir-12192 mmu-mir-376a mmu-mir-207 mmu-mir-1947 mmu-mir-29a mmu-mir-3091 mmu-mir-12178 mmu-mir-3475 mmu-mir-467h mmu-mir-6352 mmu-mir-466i mmu-mir-5113 mmu-mir-27b mmu-mir-1927 mmu-mir-7648 mmu-mir-8105 mmu-mir-3095 mmu-mir-7654 mmu-mir-5121 mmu-mir-5134 mmu-mir-449a mmu-mir-7672 mmu-mir-6983 mmu-mir-107 mmu-mir-7038
mmu-mir-3971 mmu-mir-124-2 mmu-mir-6407 mmu-mir-700 mmu-mir-5627 mmu-mir-7231 mmu-mir-532 mmu-mir-7036b mmu-mir-3569 mmu-mir-3618 mmu-mir-687 mmu-mir-3544 mmu-mir-7212 mmu-mir-12197 mmu-mir-6393 mmu-mir-7663 mmu-mir-7013 mmu-mir-130a mmu-mir-423 mmu-mir-7069 mmu-mir-8092 mmu-mir-673 mmu-mir-101c mmu-mir-3058 mmu-mir-702
mmu-mir-7a-1 mmu-mir-1967 mmu-mir-7675 mmu-mir-7653 mmu-mir-6715 mmu-mir-3071 mmu-mir-301a mmu-mir-7010 mmu-mir-500 mmu-mir-1907 mmu-mir-1970b mmu-mir-1981 mmu-mir-1961 mmu-mir-18a mmu-mir-706 mmu-mir-872 mmu-mir-3066 mmu-mir-6993 mmu-mir-568 mmu-mir-1306 mmu-mir-17 mmu-mir-7655 mmu-mir-16-2 mmu-mir-8108 mmu-mir-1970c
mmu-mir-760 mmu-mir-6244 mmu-mir-5104 mmu-mir-200b mmu-mir-8120 mmu-mir-1198 mmu-mir-5621 mmu-mir-6413 mmu-mir-7683 mmu-mir-486a mmu-mir-6925 mmu-mir-325 mmu-mir-105 mmu-mir-30e mmu-mir-6929 mmu-mir-7657 mmu-mir-7119 mmu-mir-431 mmu-mir-6932 mmu-mir-484 mmu-mir-882 mmu-mir-667 mmu-mir-504 mmu-mir-7073 mmu-mir-3072
mmu-mir-181c mmu-mir-7051 mmu-mir-7092 mmu-mir-1933 mmu-mir-12187 mmu-mir-5131 mmu-mir-6985 mmu-mir-503 mmu-mir-6905 mmu-mir-5625 mmu-mir-6961 mmu-mir-12202 mmu-let-7b mmu-mir-1966 mmu-mir-6941 mmu-mir-1839 mmu-mir-6954 mmu-mir-7652 mmu-mir-181d mmu-mir-487b mmu-mir-7666 mmu-mir-204 mmu-mir-7243 mmu-mir-6996 mmu-mir-12206
mmu-mir-151 mmu-mir-6391 mmu-mir-7039 mmu-mir-7024 mmu-mir-6238 mmu-mir-6539 mmu-mir-7116 mmu-mir-5620 mmu-mir-5622 mmu-mir-5132 mmu-mir-486b mmu-mir-145a mmu-mir-16-1 mmu-mir-592 mmu-mir-3473a mmu-mir-1192 mmu-mir-103-2 mmu-mir-5125 mmu-mir-327 mmu-mir-3473e mmu-mir-300 mmu-mir-331 mmu-mir-5100 mmu-mir-719 mmu-mir-15a
mmu-mir-1960 mmu-mir-3070-2 mmu-mir-362 mmu-mir-691 mmu-mir-301b mmu-mir-203b mmu-mir-767 mmu-mir-351 mmu-mir-143 mmu-mir-3105 mmu-mir-7009 mmu-mir-3968 mmu-mir-6920 mmu-mir-2137 mmu-let-7g mmu-mir-3473g mmu-mir-6939 mmu-mir-7682 mmu-mir-181a-2 mmu-mir-684-1 mmu-mir-449b mmu-mir-5136 mmu-mir-676 mmu-mir-505 mmu-mir-8094
mmu-mir-381 mmu-mir-3070-1 mmu-mir-34c mmu-mir-376b mmu-mir-5116 mmu-mir-3473c mmu-mir-1902 mmu-mir-449c mmu-mir-1934 mmu-let-7f-2 mmu-mir-491 mmu-mir-6942 mmu-mir-539 mmu-mir-15b mmu-mir-654 mmu-mir-6241 mmu-mir-6981 mmu-mir-672 mmu-mir-24-1 mmu-mir-873b mmu-mir-6944 mmu-mir-12191 mmu-mir-7041 mmu-mir-1929 mmu-mir-19b-1
mmu-mir-6904 mmu-mir-7646 mmu-mir-6409 mmu-mir-21b mmu-mir-718 mmu-mir-762 mmu-mir-7042 mmu-mir-3098 mmu-mir-3473d mmu-mir-130b mmu-let-7c-2 mmu-mir-23b mmu-mir-140 mmu-mir-340 mmu-mir-546 mmu-mir-12185 mmu-mir-1956 mmu-mir-1895 mmu-mir-12186 mmu-mir-128-2 mmu-mir-142a mmu-mir-433 mmu-mir-501 mmu-mir-12193 mmu-mir-30c-1
mmu-mir-6979 mmu-mir-7651 mmu-mir-7219 mmu-mir-6946 mmu-mir-34b mmu-mir-6902 mmu-mir-218-1 mmu-mir-3965 mmu-mir-701 mmu-mir-6957 mmu-mir-93
